CLEC1B
Homo sapiens, Harmonizome dataset Pathway Commons Protein-Protein Interactions

C-type lectin domain family 1, member B. Natural killer (NK) cells express multiple calcium-dependent (C-type) lectin-like receptors, such as CD94 (KLRD1; MIM 602894) and NKG2D (KLRC4; MIM 602893), that interact with major histocompatibility complex class I molecules and either inhibit or activate cytotoxicity and cytokine secretion. CLEC2 is a C-type lectin-like receptor expressed in myeloid cells and NK cells (Colonna et al., 2000 [PubMed 10671229]).[supplied by OMIM, Jan 2011] (NCBI Entrez Gene Database, 51266)

Link: http://www.ncbi.nlm.nih.gov/gene/51266
Set type: interacting protein
Association: protein-protein associations from low-throughput or high-throughput protein-protein interaction data
Measurement: association by data aggregation

Genes (1):
- NINL (ninein like)
